GO term: glycolipid transport
Species: Homo sapiens
Database: Gene Ontology annotations
Description: The directed movement of glycolipids, compounds containing (usually) 1-4 linked monosaccharide residues joined by a glycosyl linkage to a lipid, into, out of or within a cell, or between cells, by means of some agent such as a transporter or pore.
Identifier: GO:0046836
Parent terms: is a lipid transport; is a carbohydrate derivative transport
Child terms with annotated genes: glycolipid translocation (1); ganglioside GM1 transport to membrane (1)
Aspect: biological process
Evidence codes: IDA direct assay; IEA electronic annotation; IMP mutant phenotype; TAS traceable author statement

Genes annotated directly (6):
- ARF1 (ARF GTPase 1): involved in, IDA PMID:17687330
- CLN3 (CLN3 lysosomal/endosomal transmembrane protein, battenin): involved in, IMP PMID:18317235
- GLTP (glycolipid transfer protein): involved in, IEA
- NPC2 (NPC intracellular cholesterol transporter 2): involved in, TAS PMID:17018531
- PLEKHA8 (pleckstrin homology domain containing A8): involved in, IDA PMID:17687330
- PLTP (phospholipid transfer protein): involved in, IDA PMID:9132017

Shown not to apply (1):
- CPTP (ceramide-1-phosphate transfer protein): involved in, IDA PMID:23863933

Further genes annotated to more specific terms (2):
PSAP, RFT1
